Organism: Rattus norvegicus
Source: miEAA, GO Annotations indirect mature

microRNAs (2):
rno-miR-27b-3p rno-miR-27a-3p

microRNA set: nuclear steroid receptor activity (GO:0003707)
